SOX3 (SRY-box transcription factor 3)
Homo sapiens, ChEA3 tissue library, pancreas

Content: genes co-expressed with the factor in samples of this tissue

Co-expressed genes (299):
DBX1, NEUROD4, HES5, UNCX, POU3F2, HOXD4, HOXD3, POU3F4, FAM181A, AC009336.19, POU3F3, NEFL, SOX1, CRB2, GSX2, DPYSL5, VANGL2, HOXD1, RFX4, NCAN, PAX3, NHLH1, SEMA5B, LRRC4B, IGDCC3,
PCDH19, SLC6A5, FGFBP3, MSI1, CELSR2, CNTN2, SALL1, NEUROG1, STMN4, CAMKV, SOX2, CNTFR, C2orf69P3, TUBB2B, GFRA1, MARCKS, HOXA4, HOXB1, SOX21, NDNF, FAM171A2, RCOR2, SDK2, LRCH2, PHF21B,
NELL2, ZMYM3, CDKN1C, AC138647.1, SCRT2, IGFBP2, FAM131B, BCAM, CRABP1, SP8, LLGL1, RP11-216N14.5, GPR50, SAT1, RP11-325K19.6, LBX1, HOXC4, RPRM, IGF2, SLIT1, MPPED1, FRZB, BRSK1, NRARP, LHX5,
WSB1, OTP, TLX3, NHLH2, MEGF10, HS6ST2, SPSB4, OR5M3, P2RX3, HOXC5, MAF, GPM6B, DMRT3, FNDC5, CPZ, RP11-364B14.3, ADGRB2, ZIC1, NRXN3, TFAP2B, AUTS2, TMEM178A, PTPRZ1, DCX, C2CD4C,
MEX3B, LRAT, PTPRS, GPC4, SOX11, RP11-815I9.3, IRF2BPL, GFRA3, CASKIN1, GDF3, RHBDL3, RP11-344E13.1, BTG2, HOXA5, HOXA1, CBARP, GPC2, TTYH1, WDR86, EGR1, BHLHE23, ARID3A, MOXD1, IER2, ELFN1,
GOLGA2P10, LCN9, CECR2, CADM3, PLD3, IGDCC4, GRIN3B, CBLIF, RP5-961K14.1, HES1, LRRC73, SETD5, KDM6B, LRRN1, TMEM47, PHOX2B, CADM4, PPP1R3B, F8A2, CXXC4, PLCL1, HES4, BMP3, GALNT16, EFS,
RP11-433A19.2, PBXIP1, CRISPLD1, HOXB2, AC096582.8, SERPINF2, NES, CARTPT, EMID1, RP11-104C4.4, FIGNL2, RAD1P2, DNM1P50, RP11-179G8.1, PNMA3, IFT140, SLITRK2, PTCH1, EFNB3, MYCL, NEUROG2, PPP2R3B, FOXB1, TXNIP, ROBO3,
RBM46, HS3ST4, GTF2IP1, VPS37D, ZFP36L1, SBK1, PRR5-ARHGAP8, MYCN, PRKAB2, PROC, PPP6R2P1, BOC, MKRN4P, LL22NC03-24A12.9, ARK2C, RARB, KCNT2, MEIS3, FREM2, KLHL13, NLGN2, BRSK2, NR2F6, PPP1R2P4, DRC1,
SERPINF1, TMEFF1, EBF4, HES6, TLCD4, JPH3, FGF11, GSTA3, PLPPR3, GREB1, MAP3K19, PURG, RP11-903H12.5, DOT1L, P2RX4, GAL3ST3, LY6H, FAM219A, HIC2, ARX, SMTNL2, ACVR2B, DLL1, COL4A5, CSN1S1,
FZD2, APC2, NKX1-1, TLCD3B, GLB1, NACAD, KCNH8, CLIC5, SLC15A2, CACNG7, FTH1P19, KLHDC8B, TMEM190, GUCA1A, NINL, ADGRL3, SHROOM2, GNG3, SHD, ZNF764, PLP1, HMX1, NOVA2, CIMIP2B, PTPRD,
HIF3A, IER5L, C17orf107, OVGP1, MAGED4, FOXA2, DENND2A, PRKCG, ITM2A, KCNJ4, FOXP4, CFAP77, CCDC136, PBX2, HNRNPA0, STOX2, FGD1, F7, HOXA3, GAREM2, RNF44, AC104131.1, DTX4, H1-10, CRELD1,
NPW, LHFPL1, CLIC6, MSL1, HAPLN2, ZFP36L2, NYAP1, ADAMTS7, C1QL2, MID1IP1, RP11-580J4.1, SSC4D, ATF3, RFX3, FOXA1, ABHD17AP6, CNGA4, NOTCH1, WNT6, RAP2C, ZSCAN18, NR2F1, KRTAP1-3, TEKT2
